Set: spermatocyte(WBbt:0006799)
Species: Caenorhabditis elegans
Database: WormEnrichr library Anatomic Associations WormBase 2018
Set type: genes associated with an anatomical structure

Genes (22):
- cdc-48.1 (Transitional endoplasmic reticulum ATPase homolog 1)
- ced-4 (Cell death protein 4)
- csr-1 (Piwi domain-containing protein)
- him-3 (HORMA domain-containing protein)
- inx-11 (Innexin;Innexin-11)
- inx-12 (Innexin-12)
- inx-14 (Innexin-14)
- inx-21 (Innexin)
- inx-22 (Innexin)
- inx-8 (Innexin-8)
- inx-9 (Innexin)
- msp-3 (Major sperm protein 3)
- peel-1 (uncharacterized protein)
- snf-10 (Transporter)
- spe-26 (Spermatocyte protein spe-26)
- spe-27 (Spermatocyte protein spe-27)
- spe-5 (V-type proton ATPase subunit B 2)
- spe-8 (Spermatocyte protein spe-8)
- ubxn-1 (UBX domain-containing protein 1)
- ubxn-2 (SEP domain-containing protein;UBX domain-containing protein;UBX domain-containing protein 2)
- ubxn-3 (UBX domain-containing protein 3)
- vbh-1 (RNA helicase)
